Organism: Mus musculus
Source: miEAA, GO Annotations indirect mature

microRNAs (21):
- mmu-miR-138-5p
- mmu-miR-1896
- mmu-miR-5135
- mmu-miR-706
- mmu-miR-290a-5p
- mmu-miR-3106-5p
- mmu-miR-1195
- mmu-miR-24-3p
- mmu-miR-5101
- mmu-miR-298-5p
- mmu-miR-301b-3p
- mmu-miR-546
- mmu-miR-204-5p
- mmu-miR-292a-5p
- mmu-miR-363-5p
- mmu-miR-1199-5p
- mmu-miR-15a-5p
- mmu-miR-3082-5p
- mmu-miR-5119
- mmu-miR-709
- mmu-miR-3089-5p

microRNA set: positive regulation of mitotic cytokinesis (GO:1903490)
